acute necrotizing pancreatitis
Mus musculus, Rat Genome Database disease ontology annotations

An acute pancreatitis that is characterized by one or more areas of necrosis in the pancreas with varying degree of involvement of the surrounding tissues or organ systems.

Identifier: DOID:0080998
Synonyms: necrotizing pancreatitis
Parent terms: is a acute pancreatitis
Evidence codes: IAGP association of genotype and phenotype; IMP mutant phenotype; ISO sequence orthology

Genes annotated directly (39):
- Adcyap1 (adenylate cyclase activating polypeptide 1): ISO PMID:15702783
- Arg1 (arginase, liver): ISO PMID:20697209
- Becn1 (beclin 1, autophagy related): ISO PMID:21926933
- Birc5 (baculoviral IAP repeat-containing 5): ISO PMID:12604914
- Btg2 (BTG anti-proliferation factor 2): ISO PMID:9712737
- C5ar1 (complement component 5a receptor 1): IMP PMID:11292607
- Calca (calcitonin/calcitonin-related polypeptide, alpha): resistance, ISO PMID:19684430
- Casp3 (caspase 3): ISO PMID:18288275
- Ccl2 (C-C motif chemokine ligand 2): severity, ISO PMID:18642776 | treatment, ISO PMID:19050604
- Cd46 (CD46 antigen, complement regulatory protein): severity, ISO PMID:16425382
- Cd59a (CD59a antigen): severity, ISO PMID:16425382
- Cd59b (CD59b antigen): severity, ISO PMID:16425382
- Ctsb (cathepsin B): ISO PMID:17723883
- Cxcl1 (C-X-C motif chemokine ligand 1): ISO PMID:19818401
- Cxcl2 (C-X-C motif chemokine ligand 2): severity, ISO PMID:18642776
- Extl3 (exostosin-like glycosyltransferase 3): ISO from CTD PMID:16874863
- Hc (hemolytic complement): IAGP PMID:11292607
- Icam1 (intercellular adhesion molecule 1): ISO PMID:20950211
- Il17a (interleukin 17A): ISO PMID:22990529
- Il1b (interleukin 1 beta): ISO PMID:22964727
- Il1rn (interleukin 1 receptor antagonist): ISO PMID:7736749
- Il6 (interleukin 6): ISO PMID:19050604 | treatment, ISO PMID:11780340
- Mif (macrophage migration inhibitory factor (glycosylation-inhibiting factor)): ISO PMID:12612911
- Mmp2 (matrix metallopeptidase 2): ISO PMID:11590325
- Nfkbia (nuclear factor of kappa light polypeptide gene enhancer in B cells inhibitor, alpha): treatment, ISO PMID:19174608
- Nos1 (nitric oxide synthase 1, neuronal): treatment, ISO PMID:23300603
- Nos2 (nitric oxide synthase 2, inducible): ISO PMID:15257108
- Pdx1 (pancreatic and duodenal homeobox 1): ISO PMID:12210084
- Pthlh (parathyroid hormone-like peptide): ISO from CTD PMID:25035110
- Reg1 (regenerating islet-derived 1): ISO from CTD PMID:16874863
- Rela (Rela proto-oncogene, NFKB subunit): ISO PMID:18241655
- Selp (selectin, platelet): ISO PMID:19451746
- Serpine1 (serine (or cysteine) peptidase inhibitor, clade E, member 1): ISO PMID:17446839 | disease progression, ISO PMID:15257107
- Serpinf2 (serine (or cysteine) peptidase inhibitor, clade F, member 2): ISO PMID:10423332
- Tacr1 (tachykinin receptor 1): ISO PMID:12857498
- Tbxas1 (thromboxane A synthase 1, platelet): ISO PMID:9700944
- Tlr2 (toll-like receptor 2): ISO PMID:16524509
- Tlr4 (toll-like receptor 4): ISO PMID:16524509
- Tlr9 (toll-like receptor 9): ISO PMID:18376319
